Organism: Rattus norvegicus
Source: SMPDB, Enrichment Map gene sets
Note: members projected from human orthologs

Genes (8):
Cars1, Cth, Gclc, Got1, Ctns, Cdo1, Mpst, Gclm

Pathway: beta-Mercaptolactate-Cysteine Disulfiduria
Identifier: SMP0000499
